Compounds and their targets, Probes & Drugs
Organism: Homo sapiens

TED-347: TEAD4 (biochemical pActivity 5.23; cellular pActivity 4.98); TEAD2 (cellular pActivity 5.37); YAP1 (cellular pActivity 5.37)
PD241295: TEAD4 (cellular pActivity 4.44)
PD241886: TEAD4 (cellular pActivity 5.23); YAP1 (cellular pActivity 5.23)
WAY-337353: TEAD4 (cellular pActivity 5.58)
PD170110: TEAD4 (covalent)
PD170112: TEAD4 (covalent)
PD170113: TEAD4 (covalent)
PD170114: TEAD4 (covalent)
PD170115: TEAD4 (covalent)
PD170116: TEAD4 (covalent)
PD170117: TEAD4 (covalent)
PD170118: TEAD4 (covalent)
PD170119: TEAD4 (covalent)
PD170120: TEAD4 (covalent)
PD170121: TEAD4 (covalent)
PD170137: TEAD4 (covalent)
PD170138: TEAD4 (covalent)
PD170139: TEAD4 (covalent)
PD170136: TEAD4 (covalent; biochemical pActivity 4.37; cellular pActivity 4.37)
PD170123: TEAD4 (covalent; biochemical pActivity 5.02; cellular pActivity 4.7)
PD170135: TEAD4 (covalent; biochemical pActivity 5.06; cellular pActivity 5.06)
PD170128: TEAD4 (covalent; biochemical pActivity 5.49; cellular pActivity 6.01)
DC-TEADin02: TEAD4 (covalent; biochemical pActivity 6.71; cellular pActivity 6.71)
PD170125: TEAD4 (covalent; cellular pActivity 4.3)
PD170148: TEAD4 (covalent; cellular pActivity 4.42)
PD170146: TEAD4 (covalent; cellular pActivity 4.44)
PD170151: TEAD4 (covalent; cellular pActivity 4.76)
PD170127: TEAD4 (covalent; cellular pActivity 4.8)
PD170126: TEAD4 (covalent; cellular pActivity 4.83)
PD170155: TEAD4 (covalent; cellular pActivity 4.87)
PD170149: TEAD4 (covalent; cellular pActivity 5.19)
PD170143: TEAD4 (covalent; cellular pActivity 5.3)
PD170124: TEAD4 (covalent; cellular pActivity 5.46)
PD170130: TEAD4 (covalent; cellular pActivity 5.5)
PD170131: TEAD4 (covalent; cellular pActivity 5.51)
PD170144: TEAD4 (covalent; cellular pActivity 5.9)
PD170129: TEAD4 (covalent; cellular pActivity 5.92)
PD170153: TEAD4 (covalent; cellular pActivity 6.02)
PD170154: TEAD4 (covalent; cellular pActivity 6.07)
PD170142: TEAD4 (covalent; cellular pActivity 6.12)
